TXNDC17
Homo sapiens, miEAA, NPInter mature

microRNAs (5):
- hsa-miR-100-5p
- hsa-miR-1197
- hsa-miR-181b-3p
- hsa-miR-4262
- hsa-miR-431-5p
